Organism: Homo sapiens
Source: Harmonizome dataset GeneRIF Biological Term Annotations
Set type: biological term
Association: gene-biological term associations from literature-supported statements describing functions of genes
Measurement: association by literature curation

Genes (10):
- AKT1 (AKT serine/threonine kinase 1)
- PDGFRB (platelet derived growth factor receptor beta)
- PTPN6 (protein tyrosine phosphatase non-receptor type 6)
- TRPA1 (transient receptor potential cation channel subfamily A member 1)
- ERBB3 (erb-b2 receptor tyrosine kinase 3)
- ADAM17 (ADAM metallopeptidase domain 17)
- ERBB2 (erb-b2 receptor tyrosine kinase 2)
- CBL (Cbl proto-oncogene)
- CA8 (carbonic anhydrase 8 (inactive))
- PIK3CG (phosphatidylinositol-4,5-bisphosphate 3-kinase catalytic subunit gamma)

Gene list: desensitizes
